microRNA set: interleukin-5 receptor binding (GO:0005137)
Species: Homo sapiens
Database: miEAA, GO Annotations indirect mature

microRNAs (20):
hsa-miR-103a-3p hsa-miR-155-5p hsa-miR-216b-3p hsa-miR-26a-5p hsa-miR-30a-5p hsa-miR-3119 hsa-miR-3714 hsa-miR-3940-5p hsa-miR-3942-5p hsa-miR-4507 hsa-miR-4703-5p hsa-miR-511-3p hsa-miR-5197-3p hsa-miR-548an hsa-miR-587 hsa-miR-629-5p hsa-miR-6831-3p hsa-miR-6839-3p hsa-miR-885-5p hsa-miR-944
